Abnormal cerebral artery morphology
Homo sapiens, Human Phenotype Ontology gene annotations

Any structural anomaly of a cerebral artery. The cerebral arteries comprise three main pairs of arteries and their branches, which supply the cerebrum of the brain. These are the anterior cerebral artery, the middle cerebral artery, and the posterior cerebral artery.

Identifier: HP:0009145
Synonyms: Abnormality of cerebral artery; Abnormality of the cerebral arteries
Parent terms: is a Abnormal systemic arterial morphology; is a Abnormal cerebral vascular morphology
Child terms with annotated genes: Calcification of the small brain vessels (7); Arteriosclerosis of small cerebral arteries (2); Tortuous cerebral arteries (6); Dilatation of the cerebral artery (58); Cerebral artery atherosclerosis (6); Moyamoya phenomenon (16); Cerebral artery stenosis (4); Abnormal circle of Willis morphology (6)

Genes with this phenotype in their diseases (1):
- NDE1 (nudE neurodevelopment protein 1): Hydranencephaly (ORPHA:2177, frequent)

Further genes annotated to more specific terms (92):
ABCG5, ABCG8, ACTA2, ADAR, ALDH18A1, ALG5, ALG8, ALG9, ANGPTL6, ANO1, APOA1, APOB, APP, BGN, BICC1, BRCC3, COL1A1, COL3A1, COL4A1, COL5A1, COL5A2, CYP11B1, CYP11B2, DNAJB11, EFEMP2,
ELN, ENG, FARSB, FBN1, FOXE3, GAA, GANAB, GGCX, GUCY1A1, HES7, HEY2, HTRA1, IFIH1, IFT140, IPO8, JAM2, LDLR, LDLRAP1, LOX, LRP5, LSM11, MAT2A, MFAP5, MYH11, MYLK,
MYORG, NAA60, NEK8, NF1, NFIA, NOS3, PCNT, PCSK9, PDE11A, PDGFB, PDGFRB, PKD1, PKD2, PLOD3, PRKAR1A, PRKCSH, PRKG1, RNASEH2A, RNASEH2B, RNASEH2C, RNF213, RNU4-2, RNU7-1, SAMHD1, SEC63,
SLC20A2, SMAD2, SMAD3, SMAD4, SMARCAL1, SPTBN1, STAT1, TGFB2, TGFB3, TGFBR1, TGFBR2, TGFBR3, THSD1, THSD4, TONSL, TREX1, XPR1
